Organism: Xenopus laevis
Source: Alliance of Genome Resources disease annotations
Evidence codes: IEA electronic annotation

Associated genes (1):
- bcs1l.L (BCS1 homolog, ubiquinol-cytochrome c reductase complex chaperone L homeolog): implicated via orthology, IEA based on BCS1L (Hsa)

Disease: mitochondrial complex III deficiency nuclear type 1
A mitochondrial complex III deficiency characterized by onset at birth of lactic acidosis, hypotonia, hypoglycemia, failure to thrive, encephalopathy, and delayed psychomotor development and that has material basis in homozygous or compound heterozygous mutation in the nuclear-encoded BCS1L gene on chromosome 2q35.
Identifier: DOID:0080111
Synonyms: MC3DN1
Parent terms: is a mitochondrial complex III deficiency
